Organism: Homo sapiens
Source: Harmonizome dataset GO Biological Process Annotations 2025
Set type: biological process
Association: gene-biological process associations from curated gene annotations
Measurement: association by literature curation

Genes (10):
CA12, SLC12A1, SLC12A2, SLC12A3, SLC12A4, SLC12A5, SLC12A6, SLC12A7, SLC12A8, SLC12A9

Gene set: monoatomic anion homeostasis
Link: http://amigo.geneontology.org/amigo/term/GO:0055081
